# gonad development

Organism: Drosophila melanogaster
Source: Gene Ontology annotations
Aspect: biological process
Evidence codes: IEA electronic annotation; IMP mutant phenotype; TAS traceable author statement

The process whose specific outcome is the progression of the gonad over time, from its formation to the mature structure. The gonad is an animal organ that produces gametes; in some species it also produces hormones.

Genes annotated directly (27):
- abd-A (abdominal A): involved in, TAS PMID:9637912
- aop (anterior open): involved in, IMP PMID:21377458
- Egfr (Epidermal growth factor receptor): involved in, IMP PMID:21377458
- en (engrailed): involved in, IMP PMID:21377458
- eya (eyes absent): involved in, IMP PMID:21377458
- foi (fear-of-intimacy): involved in, TAS PMID:12956974; TAS PMID:9637912
- Hmgcr (HMG Coenzyme A reductase): involved in, TAS PMID:9637912
- Invadolysin (invadolysin): involved in, IMP PMID:15557119
- LanB1 (LanB1): involved in, IMP PMID:21377458
- lola (longitudinals lacking): involved in, IMP PMID:21377458; IMP PMID:24927896; IEA
- mid (midline): involved in, IMP PMID:24927896
- mTor (mechanistic Target of rapamycin): involved in, IMP PMID:16219781
- pim (pimples): involved in, IMP PMID:21377458
- ptc (patched): involved in, IMP PMID:21377458
- raw (raw): involved in, IMP PMID:21377458
- rib (ribbon): involved in, IMP PMID:21377458
- robo1 (roundabout 1): involved in, IMP PMID:21377458
- robo2 (roundabout 2): involved in, IMP PMID:21377458
- robo3 (roundabout 3): involved in, IMP PMID:21377458
- scw (screw): involved in, IMP PMID:21377458
- shg (shotgun): involved in, IMP PMID:21377458
- Six4 (Six4): involved in, IMP PMID:11470409
- sli (slit): involved in, IMP PMID:21377458
- SmB (Small ribonucleoprotein particle protein SmB): involved in, IMP PMID:20659974
- thr (three rows): involved in, IMP PMID:21377458
- tin (tinman): involved in, TAS PMID:9637912
- wb (wing blister): involved in, IMP PMID:21377458

Further genes annotated to more specific terms (23):
- Sox100B (Sox100B)
- ftz (fushi tarazu)
- ena (enabled)
- ct (cut)
- tsr (twinstar)
- Hrb87F (Heterogeneous nuclear ribonucleoprotein at 87F)
- InR (Insulin-like receptor)
- salr (spalt-related)
- hh (hedgehog)
- salm (spalt major)
- PI31 (Proteasome inhibitor 31 kDa)
- fz2 (frizzled 2)
- nclb (no child left behind)
- Wnt4 (Wnt oncogene analog 4)
- htl (heartless)
- inaC (inactivation no afterpotential C)
- bab2 (bric a brac 2)
- Lam (Lamin)
- Abd-B (Abdominal B)
- dsh (dishevelled)
- hyd (hyperplastic discs)
- tj (traffic jam)
- Nup107 (Nucleoporin 107kD)

Identifier: GO:0008406
Synonyms: gonadogenesis
Parent terms: is a animal organ development; is a reproductive structure development; part of development of primary sexual characteristics
Child terms with annotated genes: gonadal mesoderm development (8); male gonad development (8); female gonad development (12); gonad morphogenesis (7)
